# establishment of protein localization to membrane

Organism: Caenorhabditis elegans
Source: Gene Ontology annotations
Aspect: biological process
Evidence codes: IEA electronic annotation

The directed movement of a protein to a specific location in a membrane.

Genes annotated directly (1):
- wrb-1 (Guided entry of tail-anchored proteins factor 1): involved in, IEA

Further genes annotated to more specific terms (71):
asna-1, bcs-1, C01F1.6, ccdc-47, CD4.11, cee-1, cox-18, dhhc-1, dhhc-10, dhhc-11, dhhc-12, dhhc-2, dhhc-3, dhhc-4, dhhc-6, dhhc-7, dhhc-8, dhhc-9, dnj-29, emc-1, emc-2, emc-3, emc-5, emc-6, F21D5.7,
F25G6.8, F25G6.9, F25H2.4, F37F2.2, F38A1.8, F44A2.13, ggtb-1, gop-3, icd-2, K10B2.4, mspn-1, mtx-1, mtx-2, nsf-1, num-1, oxa-1, phaf-1, prx-19, prx-3, R12B2.2, rbg-2, rep-1, sec-61.A, sec-61.B, sec-61.G,
sec-62, sgt-1, spe-10, spe-21, srpa-68, srpa-72, srpr-1.1, srpr-1.2, srpr-2.2, srpr-3, T03F1.12, tram-1, trap-3, vps-35, vps-37, Y43F8C.7, Y47G6A.18, Y54E10BR.2, Y57G11C.33, Y62E10A.20, ZK512.4

Identifier: GO:0090150
Synonyms: establishment of protein localisation in membrane; establishment of protein localization in membrane
Parent terms: is a establishment of protein localization; is a localization within membrane
Child terms with annotated genes: protein targeting to membrane (42); protein import into peroxisome membrane (2); protein insertion into membrane (20); establishment of protein localization to plasma membrane (7); establishment of protein localization to endoplasmic reticulum membrane (1); extraction of mislocalized protein from membrane (1)
